Organism: Sus scrofa
Source: Gene Ontology annotations
Aspect: molecular function
Evidence codes: IBA biological aspect of ancestor; IEA electronic annotation

Genes annotated directly (2):
- ASIC2 (acid sensing ion channel subunit 2): enables, IBA; IEA
- ASIC3 (acid sensing ion channel subunit 3): enables, IBA; IEA

GO term: pH-gated sodium channel activity
A gated channel activity that enables the transmembrane transfer of a sodium ion by a channel that opens in response to a change in pH.
Identifier: GO:0160125
Parent terms: is a ligand-gated sodium channel activity; is a pH-gated monoatomic ion channel activity
